KEGG_MEDICUS_REFERENCE_INTEGRIN_ALPHA8BETA1_SIGNALING
Homo sapiens, MSigDB 2026.2.Hs, KEGG MEDICUS pathways

Pathway Definition from KEGG: ((NPNT+FRAS1+FREM),FN1,VTN,TN,LAP) -> ITGA8+ITGB1 -> (Adaptor,FAK,Src). Integrin alpha8beta1 signaling. Pathway ID: N01981. Pathway type: Reference. Pathway class: nt06548 Integrin signaling.

Exact source: N01981

Members (31):
- TGFB1 (transforming growth factor beta 1)
- PARVB (parvin beta)
- VCL (vinculin)
- FERMT1 (FERM domain containing kindlin 1)
- FN1 (fibronectin 1)
- PXN (paxillin)
- FLNA (filamin A)
- FERMT2 (FERM domain containing kindlin 2)
- TNC (tenascin C)
- LIMS1 (LIM zinc finger domain containing 1)
- TNXB (tenascin XB)
- SRC (SRC proto-oncogene, non-receptor tyrosine kinase)
- NPNT (nephronectin)
- FLNB (filamin B)
- ITGB1 (integrin subunit beta 1)
- FREM2 (FRAS1 related extracellular matrix 2)
- PARVA (parvin alpha)
- VTN (vitronectin)
- TLN2 (talin 2)
- PTK2 (protein tyrosine kinase 2)
- ACTN4 (actinin alpha 4)
- TNN (tenascin N)
- FERMT3 (FERM domain containing kindlin 3)
- ACTN1 (actinin alpha 1)
- FREM1 (FRAS1 related extracellular matrix 1)
- TNR (tenascin R)
- TLN1 (talin 1)
- LIMS2 (LIM zinc finger domain containing 2)
- PARVG (parvin gamma)
- FRAS1 (Fraser extracellular matrix complex subunit 1)
- ITGA8 (integrin subunit alpha 8)
